GO term: protein-phosphatidylethanolamide deconjugating activity
Species: Rattus norvegicus
Database: Gene Ontology annotations
Description: Catalysis of the reaction: [protein]-C-terminal L-amino acid-glycyl-phosphatidylethanolamide + H2O = [protein]-C-terminal L-amino acid-glycine + a 1,2-diacyl-sn-glycero-3-phosphoethanolamine. An example of this reaction is the removal of ATG8 from membranes to which it is covalently linked to a phosphatidylethanolamid via its terminal glycine residue.
Identifier: GO:0019786
Synonyms: Atg8-specific protease activity
Parent terms: is a hydrolase activity; is a catalytic activity, acting on a protein
Aspect: molecular function
Evidence codes: IBA biological aspect of ancestor; IEA electronic annotation; ISO sequence orthology

Genes annotated directly (4):
- Atg4c (autophagy related 4C, cysteine peptidase): enables, IEA
- Atg4d (autophagy related 4D, cysteine peptidase): enables, IEA; IBA
- Atg4a (autophagy related 4A, cysteine peptidase): enables, IEA; ISO
- Atg4b (autophagy related 4B, cysteine peptidase): enables, IEA; IBA; ISO
